Organism: Homo sapiens
Source: GTRD 20.06 (part 1 of 3)
Method: at least one ChIP-seq meta-cluster of the factor in the promoter, -1000 to +100 bp from the transcription start site

Bound genes (7528):
A1BG, A1BG-AS1, AAAS, AACS, AAMP, AAR2, AARS2, AARSD1, ABAT, ABCA1, ABCA7, ABCB10, ABCB6, ABCB7, ABCB9, ABCC11, ABCC5, ABCC8, ABCD4, ABCF2, ABCF3, ABCG4, ABHD1, ABHD11, ABHD12,
ABHD12B, ABHD14A, ABHD14A-ACY1, ABHD14B, ABHD17B, ABHD3, ABHD6, ABI2, ABITRAM, ABL1, ABL2, ABR, ABT1, ABTB1, AC002094.4, AC002310.2, AC002470.1, AC003986.3, AC004771.3, AC004771.4, AC004803.1, AC004839.2, AC004895.1, AC005154.4, AC005229.4,
AC005329.3, AC005342.1, AC005394.1, AC005562.1, AC005618.2, AC005696.1, AC005696.2, AC005786.2, AC005856.1, AC006026.3, AC006357.1, AC006441.3, AC006483.2, AC006511.4, AC007193.1, AC007250.1, AC007656.2, AC007663.3, AC007834.1, AC007881.3, AC008403.3, AC008443.4, AC008572.1, AC008608.2, AC008667.3,
AC008667.4, AC008735.2, AC008738.1, AC008750.5, AC008763.1, AC008764.6, AC009126.1, AC009133.2, AC009133.4, AC009163.7, AC009403.2, AC009812.1, AC009961.1, AC010198.1, AC010325.2, AC010335.1, AC010336.1, AC010487.3, AC010618.2, AC010641.1, AC010654.1, AC010980.1, AC010997.3, AC010997.5, AC011455.1,
AC011461.1, AC011466.3, AC011815.2, AC012150.1, AC012306.2, AC012358.3, AC012363.1, AC012368.1, AC012615.1, AC012676.3, AC015712.4, AC015795.1, AC015802.4, AC015819.1, AC015878.2, AC015912.3, AC016027.1, AC016257.1, AC016396.2, AC016700.3, AC016737.2, AC017006.1, AC017100.1, AC018552.2, AC018648.1,
AC018653.3, AC018730.1, AC019131.1, AC019254.1, AC020558.2, AC020659.2, AC021491.1, AC022098.2, AC022154.1, AC022182.2, AC022364.1, AC022784.3, AC022916.1, AC023389.1, AC023509.3, AC024560.1, AC024575.1, AC025262.1, AC025287.2, AC025580.3, AC025766.1, AC026191.1, AC026471.5, AC026691.1, AC027290.1,
AC027449.1, AC034102.6, AC040174.1, AC051619.7, AC051619.8, AC055717.2, AC063976.1, AC064807.3, AC067750.1, AC067930.1, AC068205.2, AC068831.6, AC069213.1, AC069503.1, AC073046.1, AC073050.1, AC073263.2, AC073314.1, AC073389.1, AC074032.1, AC074044.1, AC074050.2, AC074212.1, AC078802.1, AC078846.1,
AC079305.1, AC079305.3, AC079313.2, AC079447.1, AC079610.1, AC079949.1, AC079949.2, AC080188.1, AC083843.2, AC084864.1, AC087239.1, AC087289.2, AC087399.1, AC087623.2, AC090398.1, AC090607.5, AC090826.2, AC091045.1, AC091271.1, AC091564.5, AC091849.2, AC092119.3, AC092295.1, AC092447.4, AC092468.1,
AC092574.2, AC092634.4, AC093249.2, AC093503.1, AC093512.1, AC093732.1, AC096649.1, AC097724.1, AC100775.1, AC100778.1, AC100778.3, AC100793.2, AC100835.1, AC103702.1, AC103724.3, AC104184.1, AC104564.3, AC104662.2, AC105935.1, AC106739.1, AC106820.4, AC108488.1, AC110285.6, AC110769.2, AC112907.1,
AC112907.3, AC113133.1, AC113194.1, AC114488.3, AC114956.3, AC116021.1, AC116025.2, AC119396.1, AC120114.2, AC121761.2, AC124283.3, AC125494.1, AC126177.3, AC127002.2, AC127496.6, AC128687.2, AC128709.1, AC132872.1, AC134043.2, AC134682.1, AC134772.1, AC135050.5, AC135178.4, AC137630.3, AC137834.2,
AC138207.4, AC139149.1, AC142472.1, AC144836.1, AC145207.2, AC145285.3, AC211433.2, AC211476.2, AC233992.1, AC242022.1, AC243571.2, AC244517.4, AC245164.1, AC245427.1, ACAA1, ACACA, ACAD11, ACAD8, ACADS, ACADSB, ACADVL, ACAP2, ACAT1, ACAT2, ACBD4,
ACBD5, ACBD7, ACCS, ACHE, ACLY, ACOT11, ACOT13, ACOT7, ACOT8, ACOX3, ACP6, ACSF3, ACSL6, ACTA2, ACTB, ACTG1, ACTL8, ACTN1, ACTN3, ACTR10, ACTR2, ACTR3, ACTR3B, ACVR2A, ACVR2B-AS1,
ACY1, ACYP1, ADAD1, ADAM10, ADAM15, ADAM2, ADAM22, ADAM29, ADAM33, ADAMTS7P3, ADAMTSL2, ADAMTSL4, ADAP2, ADAR, ADAT2, ADAT3, ADCK5, ADCY1, ADCY3, ADCY6, ADCY7, ADCY9, ADCYAP1, ADD1, ADD2,
ADGRA3, ADGRB2, ADGRB3, ADGRD1, ADGRE2, ADGRE3, ADGRE5, ADGRG1, ADGRG6, ADGRV1, ADHFE1, ADI1, ADM, ADNP, ADNP-AS1, ADORA2A, ADORA2B, ADPRM, ADPRS, ADRA2B, ADSS1, AEBP2, AEN, AF067845.1, AF111167.1,
AF111169.2, AF129075.2, AF213884.3, AFF1, AFF4, AFF4-DT, AFG1L, AFG2A, AFG3L2, AFMID, AFTPH, AGAP2, AGAP3, AGBL2, AGBL5, AGBL5-AS1, AGFG1, AGGF1, AGK, AGK-DT, AGPAT1, AGPAT3, AGPAT5, AGTRAP, AHCTF1,
AHCY, AHCYL1, AHRR, AHSA1, AIF1, AIG1, AIMP1, AIPL1, AJ011931.1, AK2, AK6, AK7, AKAP1, AKAP1-DT, AKAP10, AKAP11, AKAP13, AKAP19, AKAP2, AKAP7, AKAP8, AKR7A2, AKT1, AKT1S1, AKT2,
AL008635.1, AL022313.2, AL022313.4, AL022328.1, AL023806.1, AL023881.1, AL031848.2, AL034428.1, AL035420.3, AL049597.2, AL049651.2, AL049870.3, AL050403.2, AL080276.2, AL109837.2, AL117328.2, AL117379.1, AL118522.1, AL118558.3, AL121820.2, AL121829.2, AL121906.1, AL121944.1, AL132642.1, AL132857.1,
AL133396.2, AL136301.1, AL136309.4, AL137798.1, AL137802.2, AL138762.1, AL138831.1, AL138831.2, AL138995.1, AL139035.1, AL139099.4, AL139123.1, AL139130.1, AL139287.1, AL139412.1, AL157813.1, AL158055.1, AL160291.1, AL161668.1, AL161729.2, AL161756.1, AL161772.1, AL161785.3, AL161938.1, AL162497.1,
AL353581.1, AL353732.1, AL353771.1, AL353801.3, AL354707.1, AL354892.1, AL354919.2, AL355490.2, AL356441.1, AL356481.3, AL357054.3, AL357078.1, AL358472.4, AL359182.1, AL359258.2, AL359317.1, AL359397.1, AL360012.1, AL365295.1, AL365436.2, AL390816.2, AL392046.1, AL442128.2, AL445288.1, AL445471.2,
AL451085.1, AL512604.3, AL513211.1, AL513327.1, AL583810.2, AL590235.1, AL590560.2, AL590714.1, AL592295.4, AL627171.1, AL645608.2, AL691403.2, AL713866.1, AL731577.2, AL732437.1, AL928654.2, ALAS1, ALDH3B1, ALDH3B2, ALDH6A1, ALDH9A1, ALDOA, ALG1, ALG13, ALG2,
ALG3, ALG5, ALG6, ALG9, ALKBH2, ALKBH3, ALKBH4, ALKBH7, ALMS1, ALOX12B, ALOXE3, ALPG, ALS2, ALYREF, AMACR, AMDHD2, AMFR, AMIGO2, AMMECR1L, AMN, AMPD3, ANAPC10, ANAPC11, ANAPC4, ANAPC5,
ANG, ANGEL1, ANGPTL6, ANGPTL8, ANKDD1B, ANKHD1, ANKIB1, ANKLE1, ANKLE2, ANKMY1, ANKRA2, ANKRD10, ANKRD11, ANKRD11-DT, ANKRD12, ANKRD13B, ANKRD13C-DT, ANKRD13D, ANKRD17, ANKRD17-DT, ANKRD19P, ANKRD20A11P, ANKRD20A18P, ANKRD28, ANKRD31,
ANKRD36B, ANKRD37, ANKRD40, ANKRD44, ANKRD46, ANKRD49, ANKRD54, ANKRD6, ANKRD60, ANKRD62, ANKRD63, ANKRD7, ANKZF1, ANLN, ANO6, ANP32E, ANXA11, ANXA2R, ANXA6, AOPEP, AP000282.1, AP000721.2, AP000769.2, AP000777.1, AP000781.1,
AP000892.1, AP000911.1, AP000936.1, AP001062.1, AP001062.2, AP001062.3, AP001063.1, AP001094.1, AP001107.4, AP001160.2, AP001160.3, AP001267.1, AP001269.4, AP001363.2, AP001437.1, AP001476.1, AP001619.1, AP001628.1, AP001972.4, AP002433.1, AP002478.2, AP002770.1, AP002815.1, AP003068.1, AP003555.2,
AP003680.1, AP003900.1, AP004609.3, AP005131.3, AP005264.1, AP005901.2, AP006287.2, AP1G1, AP1S1, AP2A2, AP2S1, AP3B2, AP3D1, AP3M1, AP3M2, AP4B1, AP4E1, AP5B1, AP5Z1, APAF1, APBA3, APC, APCDD1, APCDD1L-DT, APEX2,
APLP1, APLP2, APOA1, APOBEC2, APOBEC3D, APOM, APP, APP-DT, AQP1, AQR, ARAP1, ARAP2, ARAP2-AS1, ARB2A, AREG, ARF3, ARF5, ARFGAP1, ARFGAP2, ARFGEF1, ARFGEF1-DT, ARFGEF2, ARFIP1, ARFRP1, ARHGAP1,
ARHGAP10, ARHGAP12, ARHGAP17, ARHGAP18, ARHGAP21, ARHGAP24, ARHGAP25, ARHGAP27, ARHGAP29, ARHGAP30, ARHGAP39, ARHGAP4, ARHGAP40, ARHGAP8, ARHGDIA, ARHGEF1, ARHGEF18, ARHGEF2, ARHGEF25, ARHGEF3, ARHGEF37, ARHGEF39, ARHGEF40, ARHGEF7, ARID1A,
ARID1B, ARID3A, ARK2N, ARL14EP, ARL2BP, ARL3, ARL4C, ARL5B, ARL6, ARL6IP1, ARL8BP1, ARMC5, ARMH1, ARNT, ARPC4, ARPC4-TTLL3, ARPC5L, ARPIN, ARPIN-AP3S2, ARPP19, ARPP21, ARRB2, ARRDC1, ARRDC2, ARRDC3,
ARRDC3-AS1, ARSG, ARSK, ARX, ASB1, ASB13, ASB16-AS1, ASCC2, ASGR1, ASIC1, ASIC3, ASNS, ASPA, ASPHD2, ASPM, ASPSCR1, ASTE1, ASTL, ASXL1, ASXL3, ASZ1, ATAD1, ATAD2, ATAD3A, ATAD3B,
ATAD3C, ATAT1, ATF1, ATF5, ATF7IP, ATG13, ATG4B, ATG7, ATG9A, ATM, ATN1, ATOSB, ATOX1, ATP10D, ATP11A, ATP1A1-AS1, ATP1A3, ATP2A2, ATP2A3, ATP2C2, ATP4A, ATP5F1A, ATP5F1B, ATP5F1C, ATP5IF1,
ATP5MC2, ATP5MC3, ATP5MG, ATP5PF, ATP6V0A1, ATP6V0A4, ATP6V0C, ATP6V0D1, ATP6V0D1-DT, ATP6V1A, ATP6V1B1, ATP6V1B1-AS1, ATP6V1C2, ATP6V1D, ATP6V1E2, ATP6V1H, ATP7B, ATP9B, ATPAF2, ATR, ATRAID, ATXN1L, ATXN2, ATXN2L, ATXN7,
ATXN7L1, AVEN, AVPI1, AVPR1A, AXIN2, AZIN1, B3GALT4, B3GALT9, B3GAT1, B3GAT3, B3GNT7, B3GNT8, B4GALT4, B4GALT5, B4GALT6, B4GAT1, B4GAT1-DT, B9D1, B9D2, BAG3, BAG4, BAG6, BAHCC1, BAHD1, BAIAP2,
BAIAP2-DT, BANF1, BANP, BAP1, BAZ1A, BAZ1A-AS1, BBIP1, BBS1, BBS12, BBS4, BCAP29, BCAR1, BCAR3, BCAS4, BCDIN3D-AS1, BCKDK, BCL10, BCL11A, BCL2, BCL2L1, BCL2L11, BCL2L13, BCL3, BCL6, BCL6B,
BCL7A, BCL7B, BCL9, BCLAF1, BCOR, BDNF, BDNF-AS, BDP1, BEAN1, BECN1, BEND3, BEND5, BEND6, BEST2, BET1, BEX3, BFSP1, BHLHE41, BHMT, BICD1, BICDL1, BIK, BIN1, BIN3, BIRC2,
BIRC6, BIVM, BLMH, BLOC1S1, BLOC1S2, BLOC1S3, BLOC1S6, BLVRA, BMI1, BMP1, BMP4, BMPER, BMPR1A, BMPR1B, BMS1, BNIP3, BNIP3L, BOC, BOD1, BOD1L1, BOD1L2, BOLA1, BOLA2P3, BOLA3, BOLA3-DT,
BOLL, BOP1, BORCS8, BPIFB1, BPIFB4, BPIFB6, BPTF, BRD2, BRD4, BRD7P5, BRD9, BRF1, BRI3, BRINP3, BRINP3-DT, BRIX1, BRME1, BRPF1, BRSK1, BRWD1, BRWD3, BSCL2, BSN-DT, BTAF1, BTBD10,
BTBD16, BTBD3, BTBD6, BTBD7, BTD, BTF3L4, BTN2A2, BUB1B, BUD13, BUD13-DT, BX284668.6, BX323046.1, BYSL, C10orf143, C10orf67, C10orf88B, C10orf95-AS1, C11orf58, C11orf96, C12orf43, C12orf57, C12orf60, C14orf39, C14orf93, C15orf40,
C15orf61, C15orf62, C16orf95, C16orf95-DT, C17orf100, C17orf114, C17orf67, C17orf75, C18orf32, C19orf12, C19orf38, C19orf47, C19orf48P, C1GALT1C1, C1orf146, C1orf159, C1orf167, C1orf174, C1orf198, C1orf210, C1orf35, C1orf53, C1orf56, C1orf74, C1orf87,
C1QBP, C1QTNF12, C2, C20orf96, C21orf58, C2CD2L, C2CD4B, C2CD5, C2orf15, C2orf42, C2orf68, C3orf38, C3orf62, C3orf80, C4orf33, C4orf36, C4orf50, C5orf24, C5orf63, C6orf132, C6orf47, C6orf62, C8G, C8orf33, C8orf34,
C8orf44, C8orf88, C9orf85, CA11, CA13, CA5BP1, CA9, CAAP1, CAB39, CABIN1, CABLES1, CABLES2, CABYR, CACNA1G, CACNA1H, CACNA2D3, CACNG2, CACTIN, CACYBP, CADM4, CALB1, CALCA, CALCOCO1, CALCOCO2, CALD1,
CALHM6, CALM1, CALM2, CALM3, CALU, CAMK2D, CAMKK2, CAMKMT, CAMKV, CAMSAP1, CAMSAP2, CAMSAP3, CAMTA2, CANX, CAP1P2, CAPG, CAPN1, CAPN1-AS1, CAPN5, CAPN7, CAPRIN2, CAPS2, CAPZA1, CAPZB, CARD8,
CARM1, CARMIL1, CARMIL2, CARS2, CASP9, CAT, CATIP, CATSPER2P2, CATSPERE, CATSPERG, CAV2, CAV2-DT, CBFA2T3, CBFB, CBL, CBLC, CBLL1, CBLL1-AS1, CBLN2, CBLN3, CBR3, CBR3-AS1, CBR4, CBX1, CBX5,
CBX6, CBX7, CBX8, CBY1, CC2D1B, CC2D2B, CCDC102B, CCDC106, CCDC112, CCDC12, CCDC121, CCDC122, CCDC124, CCDC125, CCDC126, CCDC127, CCDC137P1, CCDC138, CCDC14, CCDC146, CCDC157, CCDC159, CCDC18, CCDC180, CCDC24,
CCDC30, CCDC33, CCDC34, CCDC42, CCDC43, CCDC57, CCDC59, CCDC61, CCDC62, CCDC63, CCDC66, CCDC68, CCDC69, CCDC77, CCDC83, CCDC85C, CCDC88A, CCDC88B, CCDC88C, CCDC88C-DT, CCDC90B, CCDC91, CCDC92B, CCDC97, CCER1,
CCKBR, CCM2, CCM2L, CCN5, CCNG2, CCNJL, CCNL1, CCNL2, CCNT1, CCNT2, CCNY, CCNYL6, CCS, CCSER2, CCT3, CCT5, CCT6B, CCT8, CD101-AS1, CD19, CD200, CD24, CD274, CD300A, CD300LG,
CD59, CD6, CD63, CD63-AS1, CD68, CD72, CD81, CD83, CD8A, CDC123, CDC14B, CDC20, CDC20-DT, CDC20B, CDC20P1, CDC26, CDC37, CDC37L1, CDC37L1-DT, CDC42BPA, CDC42SE1, CDC42SE2, CDC45, CDC50A, CDCA2,
CDCA4, CDH15, CDH16, CDH18, CDH24, CDH4-AS1, CDH4-AS2, CDHR2, CDHR3, CDIPT, CDIPTOSP, CDK11A, CDK11B, CDK12, CDK3, CDK4, CDK5, CDK5RAP1, CDK6, CDK7, CDK9, CDKL1, CDKL3, CDKN2C, CDNF,
CDR2, CDR2-DT, CDT1, CDV3, CDYL, CDYL-AS1, CECR2, CECR3, CELF1, CELF2, CELF5, CELF6, CELSR2, CEMIP, CENPF, CENPI, CENPL, CENPQ, CENPU, CENPW, CEP112, CEP120, CEP126, CEP131, CEP135,
CEP164, CEP170, CEP250, CEP295, CEP41, CEP55, CEP57, CEP83, CEP83-DT, CEP95, CERCAM, CERS2, CERS6, CETN3, CETN3-AS1, CFAP144, CFAP184, CFAP20, CFAP206, CFAP20DC, CFAP263, CFAP276, CFAP300, CFAP410, CFAP418,
CFAP44, CFAP54, CFAP58, CFAP58-DT, CFAP61, CFAP68, CFAP74, CFAP77, CFL1P1, CFL2, CGB7, CGRRF1, CHAF1B, CHCHD2, CHCHD4, CHD2, CHD7, CHD8, CHD9, CHEK2P2, CHERP, CHFR, CHIT1, CHML, CHMP1A,
CHMP1B, CHMP2A, CHMP2B, CHMP4C, CHMP6, CHN1, CHN2, CHP1, CHRD, CHRDL2, CHRM3, CHRNA3, CHRNA7, CHRNB1, CHRNB2, CHRNB4, CHROMR, CHST1, CHST10, CHST15, CHST5, CHTF18, CHTF8, CIAPIN1, CIC,
CIDECP1, CIITA, CILK1, CIMIP1, CIMIP5, CIMIP6, CINP, CIPC, CIRBP, CIRSR, CISD1, CISD2, CISD3, CIT, CITED2, CIZ1, CKAP2, CKAP2-DT, CKAP5, CKLF, CKLF-CMTM1, CKMT2, CLASP1, CLCN3, CLDN1,
CLDN16, CLDN7, CLEC16A, CLIC1, CLIP1, CLIP2, CLIP4, CLK2, CLK3, CLMN, CLN5, CLN6, CLOCK, CLP1, CLPB, CLPSL1, CLPTM1, CLPTM1L, CLSTN3, CLTC, CLTCL1, CLU, CLUH, CLUL1, CMAS,
CMBL, CMPK2, CMTM7, CMTR1, CMTR2, CNDP2, CNEP1R1, CNGA1, CNGA4, CNIH2, CNN1, CNN2, CNOT1, CNOT10, CNOT12, CNOT4, CNOT6, CNOT8, CNPY2, CNPY4, CNTD1, CNTN5, CNTROB, COA3, COA5,
COA6, COA6-AS1, COA7, COCH, COG3, COG4, COG6, COG8, COIL, COL11A1, COL14A1, COL18A1, COL1A2, COL20A1, COL21A1, COL25A1, COL25A1-DT, COL27A1, COL4A2, COL4A2-AS2, COL4A3, COL4A4, COL6A4P1, COL8A1, COL9A2,
COL9A3, COLEC12, COLGALT1, COMMD1, COMMD2, COMMD3, COMMD3-BMI1, COMMD4, COMMD6, COMMD8, COMMD9, COMT, COMTD1, COP1, COPB1, COPE, COPS4, COPS6, COPS7A, COPS7B, COPS8, COPS8-DT, COPZ1, COPZ2, COQ5,
COQ7, COQ7-DT, COQ8B, COQ9, CORO1B, CORO2B, CORO7, COX14, COX15, COX19, COX4I2, COX5B, COX6A2, COX6B2, COX6C, COX7A2L, COXFA4L3, CPA5, CPB2-AS1, CPEB4, CPED1, CPLX1, CPNE2, CPNE6, CPOX,
CPSF2, CPSF3, CPSF6, CPT1A, CPT2, CPVL, CR1, CR1L, CR559946.1, CRACDL, CRACR2B, CRADD, CRAMP1, CREB3, CREM, CRIP3, CRISP2, CRLF1, CRLS1, CRNKL1, CROCC, CROCC2, CROCCP3, CRTC2, CRTC3,
CRYBB2P1, CRYGD, CRYGEP, CRYM, CSAD, CSGALNACT1, CSMD3, CSNK1D, CSNK1E, CSNK1G1, CSNK1G2, CSNK1G3, CSRNP1, CSRNP2, CSRP2, CSTF3, CT62, CT75, CTAGE1, CTAGE10P, CTAGE11P, CTAGE14P, CTAGE7P, CTDNEP1, CTDP1,
CTDSP1, CTHRC1, CTIF, CTNNA1, CTNNA2, CTNNAL1, CTNNB1, CTNNBL1, CTNND2, CTR9, CTRB2, CTSH, CTSV, CTTN, CTU1, CTXN1, CTXN2, CUEDC1, CUEDC2, CUL1, CUL2, CUL4A, CUL4B, CUL7, CUL9,
CUTC, CUX1, CWC22, CXADR, CXCL1, CXCL2, CXCL3, CXCL6, CXCR3, CXXC4, CXXC5, CYB561D1, CYB5D1, CYB5D2, CYB5R1, CYBA, CYBC1, CYFIP2, CYP21A1P, CYP26C1, CYP27A1, CYP2E1, CYP2F1, CYP2J2, CYP2R1,
CYP2W1, CYP46A1, CYP4F11, CYP4V2, CYREN, CYRIB, CYS1, CYTH1, CYTH2, CYTH3, CYTH4, DAAM1, DAAM2, DAB2IP, DACT1, DACT3, DACT3-AS1, DAGLA, DAGLB, DAPK2, DAPK3, DAPL1, DARS2, DAW1, DAZL,
DBF4B, DBNDD1, DBNL, DBX2, DCAF4, DCAF5, DCAF6, DCAF7, DCAF8, DCAKD, DCDC2, DCK, DCLRE1A, DCLRE1B, DCP1A, DCP1B, DCP2, DCPH1, DCTD, DCTN1, DCTN3, DCTN5, DCUN1D1, DCUN1D3, DCUN1D4,
DCUN1D5, DCXR, DCXR-DT, DDB1, DDHD1, DDHD1-DT, DDIAS, DDR1, DDX10P2, DDX17, DDX19A, DDX19A-DT, DDX19B, DDX21, DDX23, DDX39B, DDX42, DDX43, DDX46, DDX49, DDX5, DDX52, DDX55, DDX56, DDX6,
DDX60L, DECR2, DEF6, DEGS2, DEK, DENND10, DENND11, DENND1A, DENND1B, DENND1C, DENND2B, DENND2D, DENND3, DENND3-AS1, DENND5A, DENND6B, DEPDC1B, DEPDC5, DEPDC7, DERA, DET1, DEUP1, DEXI, DFFA, DFFBP1,
DGAT1, DGAT2, DGAT2-DT, DGCR6L, DGCR8, DGKA, DGKE, DGKG, DGKH, DGKQ, DGKZ, DGLUCY, DGUOK, DHCR7, DHCR7-DT, DHDH, DHFR, DHFR2, DHH-AS1, DHPS, DHRS12, DHRS2, DHRS3, DHRS4-AS1, DHRS4L1,
DHRS4L2, DHTKD1, DHX29, DHX30, DHX34, DHX37, DHX58, DHX8, DICER1-AS1, DIMT1, DIO3, DIO3OS, DIP2A, DIPK1A, DIRC3, DIS3L2, DISP2, DKKL1, DLG4, DLG5, DLGAP1-AS4, DLGAP2, DLGAP4, DLGAP4-AS1, DLGAP5,
DLL1, DLL3, DLX5, DLX6, DMAC2L, DMAP1, DMBX1, DMKN, DMPK, DMWD, DNA2, DNAAF3, DNAAF5, DNAAF9, DNAH1, DNAH11, DNAH17, DNAH7, DNAI1, DNAI7, DNAJA2, DNAJA2-DT, DNAJA3, DNAJA4, DNAJA4-DT,
DNAJB11, DNAJB14, DNAJB4, DNAJB5, DNAJB5-DT, DNAJC1, DNAJC13, DNAJC18, DNAJC21, DNAJC3, DNAJC3-DT, DNAJC7, DNHD1, DNLZ, DNM1, DNM1L, DNM2, DNMBP, DNMT1, DNMT3A, DNPEP, DNPEP-AS1, DNTTIP1, DNTTIP2, DOCK10,
DOCK11, DOCK2, DOCK3, DOCK6, DOK7, DOLK, DONSON, DOT1L, DPAGT1, DPF3, DPH1, DPH2, DPH3, DPH7, DPM3, DPP7, DPP8, DPP9, DPY19L1, DPY19L2, DPY19L2P1, DPY19L2P3, DPY19L2P4, DPY19L4, DPYS,
DPYSL2, DPYSL3, DR1, DRC3, DRC4, DRG1, DRG2, DSCAML1, DSE, DSN1, DST, DSTN, DTD1, DTD2, DTL, DTNB, DTWD1, DTWD2, DTX1, DTX2, DTX3, DTX4, DUBR, DUOX1, DUS1L,
DUS4L, DUSP13B, DUSP18, DUSP2, DUSP28, DUSP3, DUSP6, DUSP8, DVL3, DYNC1I2, DYNC1LI1, DYNC2H1, DYNC2I1, DYNC2I2, DYRK1A, DZANK1, DZIP1, E2F4, E2F5, E2F6, E2F7, E2F8, E4F1, EBF1, EBI3,
EBNA1BP2, EBP, ECE1, ECE2, ECH1, ECHDC1, ECI1, ECI2, ECI2-DT, ECPAS, ECSIT, ECT2, EDARADD, EDC3, EDC4, EDF1, EED, EEF1A1, EEF1A2, EEF1AKMT2, EEF1D, EEF2, EEF2K, EEFSEC, EEIG1,
EEIG2, EFCAB10, EFCAB14, EFCAB6, EFCAB7, EFEMP2, EFHC1, EFHD1, EFL1, EFNA1, EFNA5, EFR3A, EFS, EGFR, EGR2, EHD1, EHD2, EHHADH, EI24P1, EI24P6, EID2B, EID3, EIF1, EIF1AD, EIF1B,
EIF2A, EIF2AK1, EIF2AK1P1, EIF2AK2, EIF2AK4, EIF2B1, EIF2B2, EIF2B3, EIF2B5, EIF2S1, EIF3D, EIF3J, EIF3J-DT, EIF3L, EIF3M, EIF4A2, EIF4E, EIF4E3, EIF4EBP2, EIF4ENIF1, EIF4G1, EIF4G3, EIPR1, ELAC1, ELAC2,
ELAPOR1, ELAVL2, ELF4, ELFN2, ELK3, ELK4, ELMO3, ELN-AS1, ELOA, ELOA-AS1, ELOB, ELOC, ELP1, ELP5, EMC1, EMC1-AS1, EMC2, EMC4, EMG1, EMG1-1, EMID1, EML1, EML2, EML4, EML6,
EMP2, EMSY, EMSY-DT, ENC1, ENDOV, ENKUR, ENO1, ENO1-AS1, ENO2, ENOSF1, ENPP1, ENPP3, ENSG00000064489, ENSG00000105793, ENSG00000106540, ENSG00000111671, ENSG00000111780, ENSG00000111850, ENSG00000118976, ENSG00000119812, ENSG00000124593, ENSG00000133961, ENSG00000137843, ENSG00000139323, ENSG00000141858,
ENSG00000144785, ENSG00000145979, ENSG00000151067, ENSG00000158169, ENSG00000159239, ENSG00000163602, ENSG00000164053, ENSG00000168852, ENSG00000176700, ENSG00000176933, ENSG00000177173, ENSG00000177776, ENSG00000177822, ENSG00000178882, ENSG00000180105, ENSG00000180610, ENSG00000181135, ENSG00000183308, ENSG00000186047, ENSG00000186184, ENSG00000186369, ENSG00000188223, ENSG00000196605, ENSG00000197099, ENSG00000197744,
ENSG00000197912, ENSG00000198211, ENSG00000203441, ENSG00000203546, ENSG00000203804, ENSG00000204060, ENSG00000204429, ENSG00000204894, ENSG00000205361, ENSG00000205534, ENSG00000205794, ENSG00000206120, ENSG00000213076, ENSG00000213120, ENSG00000213362, ENSG00000213383, ENSG00000213453, ENSG00000213601, ENSG00000213724, ENSG00000213959, ENSG00000213999, ENSG00000214077, ENSG00000214145, ENSG00000214546, ENSG00000214812,
ENSG00000214826, ENSG00000214973, ENSG00000215165, ENSG00000215288, ENSG00000215317, ENSG00000215368, ENSG00000215452, ENSG00000215477, ENSG00000215493, ENSG00000215802, ENSG00000215838, ENSG00000215878, ENSG00000215909, ENSG00000216307, ENSG00000216439, ENSG00000216687, ENSG00000216723, ENSG00000216775, ENSG00000217643, ENSG00000217825, ENSG00000218175, ENSG00000218676, ENSG00000218976, ENSG00000218980, ENSG00000219294,
ENSG00000219682, ENSG00000220804, ENSG00000220884, ENSG00000221961, ENSG00000223349, ENSG00000223653, ENSG00000223745, ENSG00000223749, ENSG00000223897, ENSG00000223920, ENSG00000224032, ENSG00000224040, ENSG00000224043, ENSG00000224097, ENSG00000224172, ENSG00000224334, ENSG00000224337, ENSG00000224441, ENSG00000224448, ENSG00000224467, ENSG00000224497, ENSG00000224555, ENSG00000224647, ENSG00000224669, ENSG00000224723,
ENSG00000224786, ENSG00000224806, ENSG00000224807, ENSG00000224897, ENSG00000225117, ENSG00000225122, ENSG00000225169, ENSG00000225173, ENSG00000225216, ENSG00000225238, ENSG00000225407, ENSG00000225585, ENSG00000225675, ENSG00000225813, ENSG00000225850, ENSG00000225938, ENSG00000225975, ENSG00000225979, ENSG00000226314, ENSG00000226419, ENSG00000226425, ENSG00000226435, ENSG00000226510, ENSG00000226557, ENSG00000226745,
ENSG00000226747, ENSG00000226767, ENSG00000226819, ENSG00000226856, ENSG00000226886, ENSG00000226933, ENSG00000226976, ENSG00000227175, ENSG00000227195, ENSG00000227295, ENSG00000227492, ENSG00000227540, ENSG00000227543, ENSG00000227755, ENSG00000227775, ENSG00000227799, ENSG00000228144, ENSG00000228175, ENSG00000228259, ENSG00000228274, ENSG00000228305, ENSG00000228327, ENSG00000228430, ENSG00000228506, ENSG00000228572,
ENSG00000228782, ENSG00000228801, ENSG00000228816, ENSG00000228829, ENSG00000228953, ENSG00000228966, ENSG00000229435, ENSG00000229473, ENSG00000229582, ENSG00000229658, ENSG00000229666, ENSG00000229785, ENSG00000229862, ENSG00000229970, ENSG00000230022, ENSG00000230039, ENSG00000230080, ENSG00000230140, ENSG00000230157, ENSG00000230185, ENSG00000230289, ENSG00000230294, ENSG00000230530, ENSG00000230555, ENSG00000230658,
ENSG00000230769, ENSG00000231147, ENSG00000231167, ENSG00000231170, ENSG00000231243, ENSG00000231294, ENSG00000231304, ENSG00000231466, ENSG00000231503, ENSG00000231513, ENSG00000231525, ENSG00000231584, ENSG00000231585, ENSG00000231770, ENSG00000231793, ENSG00000231856, ENSG00000231909, ENSG00000232202, ENSG00000232229, ENSG00000232298, ENSG00000232380, ENSG00000232736, ENSG00000232799, ENSG00000232912, ENSG00000233155,
ENSG00000233183, ENSG00000233246, ENSG00000233396, ENSG00000233509, ENSG00000233639, ENSG00000233797, ENSG00000233806, ENSG00000233836, ENSG00000233871, ENSG00000233885, ENSG00000233918, ENSG00000234008, ENSG00000234043, ENSG00000234350, ENSG00000234402, ENSG00000234476, ENSG00000234494, ENSG00000234515, ENSG00000234518, ENSG00000234607, ENSG00000234688, ENSG00000235013, ENSG00000235021, ENSG00000235042, ENSG00000235084,
ENSG00000235095, ENSG00000235108, ENSG00000235278, ENSG00000235351, ENSG00000235415, ENSG00000235438, ENSG00000235501, ENSG00000235554, ENSG00000235734, ENSG00000235748, ENSG00000235790, ENSG00000235910, ENSG00000235944, ENSG00000235955, ENSG00000235968, ENSG00000235994, ENSG00000236017, ENSG00000236021, ENSG00000236153, ENSG00000236165, ENSG00000236269, ENSG00000236278, ENSG00000236440, ENSG00000236442, ENSG00000236617,
ENSG00000236690, ENSG00000236698, ENSG00000236773, ENSG00000236818, ENSG00000236869, ENSG00000237004, ENSG00000237008, ENSG00000237021, ENSG00000237026, ENSG00000237130, ENSG00000237194, ENSG00000237249, ENSG00000237276, ENSG00000237294, ENSG00000237301, ENSG00000237308, ENSG00000237716, ENSG00000237784, ENSG00000237799, ENSG00000237821, ENSG00000237854, ENSG00000237861, ENSG00000237945, ENSG00000237980, ENSG00000238166,
ENSG00000239941, ENSG00000240050, ENSG00000240063, ENSG00000241539, ENSG00000241661, ENSG00000241946, ENSG00000242242, ENSG00000242337, ENSG00000242411, ENSG00000242687, ENSG00000242759, ENSG00000242908, ENSG00000244153, ENSG00000244239, ENSG00000244490, ENSG00000244560, ENSG00000244573, ENSG00000244627, ENSG00000245526, ENSG00000245694, ENSG00000245750, ENSG00000246095, ENSG00000246250, ENSG00000246323, ENSG00000246889,
ENSG00000247324, ENSG00000247699, ENSG00000247735, ENSG00000248092, ENSG00000248121, ENSG00000248161, ENSG00000248215, ENSG00000248278, ENSG00000248491, ENSG00000248725, ENSG00000248955, ENSG00000249013, ENSG00000249056, ENSG00000249085, ENSG00000249149, ENSG00000249240, ENSG00000249287, ENSG00000249410, ENSG00000249599, ENSG00000249669, ENSG00000249852, ENSG00000249898, ENSG00000249967, ENSG00000249973, ENSG00000249996,
ENSG00000250030, ENSG00000250114, ENSG00000250202, ENSG00000250222, ENSG00000250247, ENSG00000250264, ENSG00000250332, ENSG00000250339, ENSG00000250432, ENSG00000250508, ENSG00000250600, ENSG00000250762, ENSG00000250825, ENSG00000250848, ENSG00000250853, ENSG00000250938, ENSG00000250966, ENSG00000250979, ENSG00000251123, ENSG00000251131, ENSG00000251151, ENSG00000251396, ENSG00000251435, ENSG00000251445, ENSG00000251508

Factor: KDM6B (lysine demethylase 6B)
